TG(20:2n6/20:4(5Z,8Z,11Z,14Z)/18:3(9Z,12Z,15Z))
Homo sapiens, Harmonizome dataset HMDB Metabolites of Enzymes

Link: http://www.hmdb.ca/metabolites/HMDB53517
Set type: metabolite
Association: protein-metabolite associations by manual literature curation
Measurement: association by literature curation

Genes (34):
- APOA1 (apolipoprotein A1)
- APOA4 (apolipoprotein A4)
- APOA5 (apolipoprotein A5)
- APOB (apolipoprotein B)
- APOC3 (apolipoprotein C3)
- APOE (apolipoprotein E)
- CD36 (CD36 molecule (CD36 blood group))
- CEL (carboxyl ester lipase)
- CES1 (carboxylesterase 1)
- CETP (cholesteryl ester transfer protein)
- CPT1A (carnitine palmitoyltransferase 1A)
- CPT1B (carnitine palmitoyltransferase 1B)
- CPT2 (carnitine palmitoyltransferase 2)
- DGAT1 (diacylglycerol O-acyltransferase 1)
- DGAT2 (diacylglycerol O-acyltransferase 2)
- LIPA (lipase A, lysosomal acid type)
- LIPC (lipase C, hepatic type)
- LIPE (lipase E, hormone sensitive type)
- LIPF (lipase F, gastric type)
- LIPG (lipase G, endothelial type)
- LPL (lipoprotein lipase)
- MGLL (monoglyceride lipase)
- MOGAT1 (monoacylglycerol O-acyltransferase 1)
- MOGAT2 (monoacylglycerol O-acyltransferase 2)
- MOGAT3 (monoacylglycerol O-acyltransferase 3)
- MTTP (microsomal triglyceride transfer protein)
- P4HB (prolyl 4-hydroxylase subunit beta)
- PLB1 (phospholipase B1)
- PNLIP (pancreatic lipase)
- PNLIPRP1 (pancreatic lipase related protein 1)
- PNLIPRP2 (pancreatic lipase related protein 2 (gene/pseudogene))
- PNPLA3 (patatin like domain 3, 1-acylglycerol-3-phosphate O-acyltransferase)
- PNPLA4 (patatin like domain 4, phospholipase and triacylglycerol lipase)
- SLC27A1 (solute carrier family 27 member 1)
